Organism: Homo sapiens
Source: Enrichr library Enrichr Submissions TF-Gene Coocurrence
Set type: genes that most often occur with a transcription factor in gene lists submitted by users
Resource: http://amp.pharm.mssm.edu/Enrichr

Genes (299):
TRIB2, LHFPL3, GPI, ADGRG1, CD109, FLRT2, PROM1, PLAUR, PCSK6, ETS1, CNTNAP2, CXCL8, ABCB5, EXT1, RUNX3, NCOA3, PTP4A3, SLC7A5, NRG3, MYOF, VCAN, CRISPLD2, THBS1, CEMIP, FGFR1,
AFF3, NR3C1, DNAH2, PPFIA4, DUSP1, NRP1, ZFHX3, MYBL2, RAP1GAP, APOLD1, CDC20, TSPAN10, PLXNC1, BBC3, ANKS1B, DLC1, FZD9, CTNND2, GPRC5A, MYC, MYEOV, INSIG1, VSIG2, MELTF, PLXNA2,
JAG1, SOX4, CRIM1, LOXL2, SNAI2, PFKP, ABR, KLF5, IFI44L, CACNA1A, PCDH7, IGF1R, KCNMB3, SLAMF7, PLPP3, DHCR7, NTRK2, ACTB, MITF, PREX1, CDC7, OCA2, CADM1, MAFB, TINAGL1,
ANKRD11, FAT1, FKBP5, IFI6, SLC7A11, TRPM1, SPP1, BAHCC1, MET, LGALS12, MYLK, COL16A1, IGSF11, SGK1, SAMD9, RASEF, TTC39A, ARHGAP42, TFAP2A, MKI67, STC1, PDE4B, LYPD1, PRG2, EFNA3,
SOAT2, CYP1A1, PAPPA, SERPINF1, MC1R, CHEK2, ZEB2, CCN1, STIL, ERRFI1, DMBT1, RGS1, DUSP5, CHD6, SMAD3, BHLHE40, ISG20, NUF2, SLC16A3, KYNU, ARAP2, HAS2, NFKB2, TUBB4A, CENPE,
HDAC9, UPP1, SLC16A6, CYP1B1, IRF4, TYRP1, LRIG1, CROCC, IGFBP7, PCSK9, ISG15, DUSP10, KCTD11, GPR143, FOS, CFAP61, DDR2, MUC2, RAB27A, HOOK2, GALNT3, SVIL, CXCL10, SULF2, ASPM,
PDE4DIP, MRTFA, NFIA, XYLT1, IRF7, ABCA1, PIEZO1, ASRGL1, NCALD, SULT1C2, BEST1, KIF11, CDCA8, SERPINE1, CDH3, ENC1, MALAT1, ADM, ID2, ID3, COL9A3, MX1, CREB5, CA14, AMOTL2,
BIRC3, CYP21A2, SPRY1, KIF14, ENTHD1, TNFAIP3, PPARGC1A, SEMA3C, PTGS2, NR4A2, OAS1, ANXA1, BCL11A, EGLN3, RIPOR2, BCL2L1, GREB1, SEMA6A, KCNN2, FOSL2, OSER1, E2F2, DKK1, ZNF608, MPZ,
EGR1, MYH10, ITPKB, SERPINB8, HOOK1, SORL1, MICAL2, ATP6V0D2, PMAIP1, SLC6A17, PCDHB16, IL21R, HYDIN, BHLHE41, HES1, RGS18, NAV3, CELSR1, B3GALT2, HECA, NDRG1, RUNX1, CCN2, CTDSP2, EFNA5,
KLF4, LRP8, IGFN1, HES4, CPNE1, SOX6, PMEL, HHAT, DEPDC1B, PER1, PAEP, SDK1, PXDN, GPR158, PITRM1, KIF26B, MLANA, RASGRP3, MME, CD44, SLC45A2, DIAPH3, NR4A1, TNC, PHACTR1,
NEDD4L, SLC2A3, SLURP1, IGFBP3, FOSB, LIF, POLR1G, LRP1B, CDH19, NEGR1, IL7R, AURKB, DDIT4, LRATD2, COLEC11, IL6R, PCDH10, PLK2, PDPK1, DCT, MYO10, FASN, JUN, AXL, NR4A3,
NBPF15, GSE1, NEK2, FANCA, CEACAM1, CADPS2, LPAR1, GDF15, CPA4, MMP8, ID1, STC2, CDKN1A, ANKRD30B, TRAF3, NEURL1, ATF3, ABCB1, MLPH, SMIM29, PRUNE2, NFASC, PRKCSH, LRP2

Gene list: PRDM7
